# decreased internal diameter of tibia

Organism: Mus musculus
Source: Mouse Genome Informatics, Mammalian Phenotype annotations of single-gene genotypes

reduced cross-sectional distance that extends from one lateral edge of the tibia long bone marrow cavity, through its center and to the opposite lateral edge of the bone marrow cavity through the mid point of the tibia

Genes whose perturbation gives this phenotype (1):
- Stim1 (stromal interaction molecule 1): Stim1<tm3Ics>/Stim1<+> PMID:30576443

Identifier: MP:0014292
Synonyms: decreased endosteal diameter of tibia; decreased inner diameter of tibia; decreased tibia medullary cavity diameter; reduced tibia bone marrow cavity diameter
Parent terms: is a abnormal tibia morphology; is a abnormal long bone internal diameter
